Progenitor cell, Basal airway, Lung Squamous Cell Carcinoma
Homo sapiens, CellMarker 2.0

Cell Ontology: CL:0011026
Papers: Lrig1 expression identifies airway basal cells with high proliferative capacity and restricts lung squamous cell carcinoma growth. The European respiratory journal 2021 (PMID 34385275)
Tissue: Basal airway
Condition: Lung Squamous Cell Carcinoma

Marker genes (1):
- LRIG1 (leucine rich repeats and immunoglobulin like domains 1): experiment (PMID 34385275)
